Organism: Xenopus laevis
Source: Gene Ontology annotations
Aspect: biological process
Evidence codes: IEA electronic annotation

Genes annotated directly: acts upstream of or within, IEA (5):
coq10a.L, coq10a.S, coq10b.L, dld.L, dld.S

Further genes annotated to more specific terms (122):
aco2.L, aco2.S, aldoa.L, aldoa.S, aldob.L, aldob.S, aldoc.L, bpgm.L, bpgm.S, cox4i1.S, cox4i2.L, cox4i2.S, cox5a.L, cox5a.S, cox5b.2.L, cox5b.L, cox5b.S, cox6a1.L, cox6a1.S, cox6a2.L, cox6c.L, cox6c.S, cox7a2.L, cox7a2.S, cox7a2l.L,
cox7b.L, cox7b.S, cox7c.L, cox7c.S, cs.L, cs.S, dlat.L, dlst.L, dlst.S, eno1.L, eno1.S, eno3.L, eno4.L, foxk2.L, gapdh.L, gapdh.S, gck.L, gpi.L, gpi.S, hk1.L, hk3.L, hk3.S, hkdc1.L, hkdc1.S, idh3a.L,
idh3a.S, idh3b.S, idh3g.S, mdh2.L, mdh2.S, mtfr1.L, mtfr1.S, mtfr1l.L, mtfr2.L, ndufa10.L, ndufa10.S, ndufa11.L, ndufa11.S, ndufa5.L, ndufa5.S, ndufa7.L, ndufa7.S, ndufa8.L, ndufa8.S, ndufb6.L, ndufb6.S, ndufb8.L, ndufb8.S, ndufb9.L, ndufb9.S,
ndufc2.S, ndufs1.L, ndufs1.S, ndufv1.L, ndufv2.L, ogdhl.L, pdha1.L, pdha1.S, pdhb.L, pdhb.S, pdhx.L, pdhx.S, pfkm.L, pfkm.S, pfkp.L, pfkp.S, pgam1.L, pgam1.S, pgam2.L, pgam2.S, pgk1.L, pgk1.S, pklr.L, pklr.S, pkm.L,
pkm.S, sdha.L, sdha.S, sdhaf2.S, sdhb.L, sdhb.S, sdhc.S, sdhd.L, sdhd.S, sucla2.L, sucla2.S, suclg1.S, suclg2.L, tpi1.L, tpi1.S, uqcc3.L, uqcr10.S, uqcrb.L, uqcrb.S, uqcrh.L, uqcrh.S, uqcrq.S

GO term: cellular respiration
The enzymatic release of energy from inorganic and organic compounds (especially carbohydrates and fats) which either requires oxygen (aerobic respiration) or does not (anaerobic respiration).
Identifier: GO:0045333
Synonyms: oxidative metabolic process; oxidative metabolism
Parent terms: is a energy derivation by oxidation of organic compounds
Child terms with annotated genes: aerobic respiration (120); respiratory electron transport chain (46)
